Organism: Sus scrofa
Source: Gene Ontology annotations
Aspect: molecular function
Evidence codes: IEA electronic annotation

Genes annotated directly (1):
- CX3CR1: enables, IEA

GO term: C-X3-C chemokine receptor activity
Combining with a C-X3-C chemokine and transmitting the signal from one side of the membrane to the other to initiate a change in cell activity. A C-X3-C chemokine has three amino acids between the first two cysteines of the characteristic four-cysteine motif.
Identifier: GO:0016495
Parent terms: is a chemokine receptor activity
